Organism: Drosophila melanogaster
Source: Alliance of Genome Resources disease annotations
Evidence codes: IEA electronic annotation

Associated genes (12):
- alphaTry (alphaTrypsin): implicated via orthology, IEA based on KLK4 (Hsa)
- betaTry (betaTrypsin): implicated via orthology, IEA based on KLK4 (Hsa)
- CG12951 (uncharacterized protein): implicated via orthology, IEA based on KLK4 (Hsa)
- CG14780 (uncharacterized protein): implicated via orthology, IEA based on KLK4 (Hsa)
- CG16749 (uncharacterized protein): implicated via orthology, IEA based on KLK4 (Hsa)
- CG16998 (uncharacterized protein): implicated via orthology, IEA based on KLK4 (Hsa)
- CG17571 (uncharacterized protein): implicated via orthology, IEA based on KLK4 (Hsa)
- CG30025 (uncharacterized protein): implicated via orthology, IEA based on KLK4 (Hsa)
- CG30031 (uncharacterized protein): implicated via orthology, IEA based on KLK4 (Hsa)
- deltaTry (deltaTrypsin): implicated via orthology, IEA based on KLK4 (Hsa)
- epsilonTry (epsilonTrypsin): implicated via orthology, IEA based on KLK4 (Hsa)
- gammaTry (gammaTrypsin): implicated via orthology, IEA based on KLK4 (Hsa)

Disease: amelogenesis imperfecta type 2A1
An amelogenesis imperfecta that has material basis in homozygous mutation in the kallikrein-4 gene (KLK4) on chromosome 19q13.
Identifier: DOID:0110057
Synonyms: AI2A1; amelogenesis imperfecta, hypomaturation type, IIA1; amelogenesis imperfecta pigmented hypomaturation type; amelogenesis imperfecta pigmented hypomaturation type 1; amelogenesis imperfecta type IIA1; KLK4-RELATED CONDITION
Parent terms: is a autosomal recessive disease; is a Amelogenesis Imperfecta Hypomaturation Type
